Curated Gene Ontology annotations of one organism
Evidence codes: EXP inferred from experiment

type II site-specific deoxyribonuclease activity (molecular function, GO:0009036)
- CVJIR (Type II restriction enzyme CviJI): enables, EXP PMID:8692682

Organism: Paramecium bursaria Chlorella virus IL3A
